Organism: Caenorhabditis elegans
Source: WormEnrichr library Phenotypes WormBase 2018
Set type: genes associated with a phenotype

Genes (32):
his-9, his-42, his-15, sqv-8, ran-4, F12F6.20, gei-17, lat-1, lev-11, let-413, his-12, his-16, his-64, rib-1, wrm-1, cdl-1, spn-4, his-25, sqv-1, ceh-22, mex-3, tbx-2, his-43, his-56, par-5,
pha-1, his-13, rib-2, his-46, his-44, his-11, pyr-1

Set: pharyngeal development variant WBPhenotype:0000707
